# GOMF_HISTONE_H2B_DEUBIQUITINASE_ACTIVITY

Organism: Mus musculus
Source: MSigDB 2026.2.Mm, GO molecular function

histone H2B deubiquitinase activity

Members (5):
- Usp36 (ubiquitin specific peptidase 36)
- Usp7 (ubiquitin specific peptidase 7)
- Usp3 (ubiquitin specific peptidase 3)
- Usp49 (ubiquitin specific peptidase 49)
- Usp22 (ubiquitin specific peptidase 22)

Exact source: GO:0140936
